SCARNA12 (Homo sapiens): relations recorded in curated interaction databases

SCARNA12 interacts with VIRMA (BioGRID) [PMID 29507755].